GO term: glutamate secretion
Species: Homo sapiens
Database: Gene Ontology annotations
Description: The controlled release of glutamate by a cell. The glutamate is the most abundant excitatory neurotransmitter in the nervous system.
Identifier: GO:0014047
Parent terms: is a dicarboxylic acid transport; is a acidic amino acid transport; is a secretion by cell; is a nitrogen compound transport
Aspect: biological process
Evidence codes: IEA electronic annotation; ISS sequence or structural similarity

Genes annotated directly (6):
- BEST1 (bestrophin 1): involved in, ISS; IEA
- GIPC1 (GIPC PDZ domain containing family member 1): involved in, ISS
- GJA1 (gap junction protein alpha 1): involved in, IEA; ISS (part of cellular response to amyloid-beta; occurs in astrocyte) PMID:26200696
- GRM2 (glutamate metabotropic receptor 2): involved in, IEA
- KCNK1 (potassium two pore domain channel subfamily K member 1): involved in, ISS; IEA
- KCNK2 (potassium two pore domain channel subfamily K member 2): involved in, ISS; IEA
